# cornified envelope

Organism: Homo sapiens
Source: Gene Ontology annotations
Aspect: cellular component
Evidence codes: IBA biological aspect of ancestor; IDA direct assay; IEA electronic annotation; NAS non-traceable author statement; TAS traceable author statement

A type of plasma membrane that has been modified through addition of distinct intracellular and extracellular components, including ceramide, found in cornifying epithelial cells (corneocytes).

Genes annotated directly (31):
- ANXA1 (annexin A1): is active in, IEA | located in, IDA PMID:10908733
- CDSN (corneodesmosin): located in, IDA PMID:9395522; TAS
- CNFN (cornifelin): is active in, IBA | located in, IDA PMID:15147942
- CST6 (cystatin E/M): located in, IEA
- CSTA (cystatin A): located in, IDA PMID:10908733; TAS
- CYSRT1 (cysteine rich tail 1): located in, IDA PMID:36804407; IEA
- DSP (desmoplakin): located in, IDA PMID:10908733; TAS
- EVPL (envoplakin): is active in, IEA | located in, IDA PMID:10908733; TAS; IEA
- FLG (filaggrin): is active in, IBA | located in, IDA PMID:7543090
- FLG2 (filaggrin 2): is active in, IBA
- HRNR (hornerin): is active in, IBA | located in, IDA (part of stratum corneum of epidermis) PMID:21282207
- IVL (involucrin): located in, IDA PMID:10908733; TAS
- JUP (junction plakoglobin): is active in, IEA | located in, TAS
- KAZN (kazrin, periplakin interacting protein): located in, IDA PMID:15337775
- KRT1 (keratin 1): is active in, IEA | located in, IDA PMID:7543090
- KRT10 (keratin 10): located in, IDA PMID:7543090
- KRT2 (keratin 2): located in, IDA PMID:7543090
- LCE1D (late cornified envelope 1D): located in, IDA PMID:11698679
- LORICRIN (loricrin cornified envelope precursor protein): is active in, IBA | located in, IDA PMID:10908733; IDA PMID:11698679; IDA PMID:7543090; TAS; 1 more
- PI3 (peptidase inhibitor 3): located in, IDA PMID:7543090; TAS
- PKP1 (plakophilin 1): is active in, IEA | located in, TAS; IEA
- PKP3 (plakophilin 3): is active in, IEA | located in, TAS; IEA
- RPTN (repetin): is active in, IBA | located in, TAS
- SCEL (sciellin): located in, TAS PMID:9813070
- SPRR1A (small proline rich protein 1A): located in, IDA PMID:10908733; IDA PMID:7543090; TAS
- SPRR1B (small proline rich protein 1B): located in, IDA PMID:10908733; TAS
- SPRR2B (small proline rich protein 2B): located in, NAS PMID:8325635; TAS; IEA
- SPRR2E (small proline rich protein 2E): located in, IDA PMID:7543090; IDA PMID:9722562; TAS; IEA
- SPRR2F (small proline rich protein 2F): located in, NAS PMID:8325635; TAS; IEA
- SPRR2G (small proline rich protein 2G): located in, NAS PMID:8325635; TAS; IEA
- TGM1 (transglutaminase 1): located in, TAS PMID:8824274; TAS

Genes annotated directly: located in, TAS; IEA (10):
- PPL (periplakin)
- DSC2 (desmocollin 2)
- DSC1 (desmocollin 1)
- SPRR2A (small proline rich protein 2A)
- DSC3 (desmocollin 3)
- DSG1 (desmoglein 1)
- DSG2 (desmoglein 2)
- SPRR2D (small proline rich protein 2D)
- DSG4 (desmoglein 4)
- DSG3 (desmoglein 3)

Genes annotated directly: is active in, IEA (15):
- CASP14 (caspase 14)
- NUCLEOLIN (nucleolin multifunctional protein)
- HSPB1 (heat shock protein family B (small) member 1)
- SERPINB5 (serpin family B member 5)
- KLK7 (kallikrein related peptidase 7)
- KRT16 (keratin 16)
- KLK6 (kallikrein related peptidase 6)
- SERPINB2 (serpin family B member 2)
- CAPN1 (calpain 1)
- SERPINB12 (serpin family B member 12)
- KRT77 (keratin 77)
- ANXA2 (annexin A2)
- KRT14 (keratin 14)
- KRT17 (keratin 17)
- KRT75 (keratin 75)

Genes annotated directly: located in, TAS (4):
- PKP2 (plakophilin 2)
- PKP4 (plakophilin 4)
- SPRR3 (small proline rich protein 3)
- TCHH (trichohyalin)

Identifier: GO:0001533
Parent terms: is a plasma membrane
